Set: PMC4488231-pone.0131141.s003.pdf-1-ERN1 ERN1
Species: Homo sapiens
Database: Enrichr library Rummagene kinases
Study: PMC4488231
Set type: gene sets mined from supplementary tables of open-access papers
Resource: https://rummagene.com/

Genes (14):
- ATG12 (autophagy related 12)
- BCL2L1 (BCL2 like 1)
- BCL2L11 (BCL2 like 11)
- BTG1 (BTG anti-proliferation factor 1)
- CARD14 (caspase recruitment domain family member 14)
- CYCS (cytochrome c, somatic)
- FAF1 (Fas associated factor 1)
- IL6 (interleukin 6)
- NR4A1 (nuclear receptor subfamily 4 group A member 1)
- PRKCE (protein kinase C epsilon)
- SAP30BP (SAP30 binding protein)
- SRC (SRC proto-oncogene, non-receptor tyrosine kinase)
- TNFRSF21 (TNF receptor superfamily member 21)
- WWOX (WW domain containing oxidoreductase)
